Organism: Caenorhabditis elegans
Source: Gene Ontology annotations
Aspect: biological process
Evidence codes: IBA biological aspect of ancestor

Genes annotated directly (2):
- R04B5.5 (Sorbitol dehydrogenase): involved in, IBA
- R04B5.6 (Sorbitol dehydrogenase): involved in, IBA

GO term: fructose biosynthetic process
The chemical reactions and pathways resulting in the formation of fructose, the ketohexose arabino-2-hexulose.
Identifier: GO:0046370
Synonyms: fructose anabolism; fructose biosynthesis; fructose formation; fructose synthesis
Parent terms: is a fructose metabolic process; is a hexose biosynthetic process
